Accessory olfactory bulb, granular layer
Mus musculus, Enrichr library Allen Brain Atlas

Set type: genes expressed above or below the brain average in a brain structure
Resource: http://www.brain-map.org/

Up-regulated or higher (301):
Sos2, Fam20c, Bmp10, Sall1, Sgcz, ZNF799, Cln6, Pax6, Filip1l, Ptpro, Csdc2, Gng4, Abt1, Ipo13, Dlx2, Metap1d, Prokr2, Srsf2, Runx1t1, Inppl1, Msl3, Grip2, Gprc5b, Trim24, Card6,
Syk, Vsig2, Nsd2, Btbd7, Hdac5, Bend7, Kcnk5, Rps6ka5, Brms1, Pkhd1l1, Polr2c, Haus6, Sarnp, Zfat, Ints11, Zfp202, Prpf4b, Qrfp, Il6, Lgr4, Rusc1, E2f5, Fancl, Tnpo1, Rab31,
Rasa2, Slc12a1, Ccdc88a, Zfp516, Rac2, Sox4, Plekha2, Zfp583, Kcnb2, Cdc42ep3, Cdk2ap2, Amigo1, Fam184a, Zfp827, Kif2a, Lmnb2, Ppfibp1, Zbtb5, C16ORF95, Nmb, Igsf3, Thada, Kif26a, Sp8, Il1rn,
Gsx1, Ubd, Bub1b, Lonrf3, Lrch2, Kdm6b, Nrg2, Gucy2f, Evi2b, Arhgap31, Tmpo, Pcdha10, Tshz1, Plcb2, Ppm1j, Serinc5, Sp4, Uhrf2, Ctdsp1, Stxbp3, Smarcad1, C11ORF96, Foxn4, Patl1, Gata5,
Eml5, Tmem39b, Crb1, Tph1, Aldob, Piwil2, Ciao2a, Tlr2, Lrp2, Zfp704, Ankfn1, Pcdha9, Eomes, Cpsf4, H1f3, Adra1a, Inhba, Mbd4, Rassf8, Ccr4, Cdk12, Ncapg2, Fcrla, Ift27, Pelo,
Rnasel, Pcbp3, Incenp, Slc22a3, Ghdc, Nfatc3, Cep170, Mto1, Crx, Med11, Aig1, Cdh4, Gpsm1, Trem1, Yes1, Ctnna3, Pcdha4, Lrp8, Mettl27, Gnai3, Phf2, Pcdhga9, Rhobtb3, Pcdhga10, Lgr5,
Clvs1, Txnrd3, Pcdhb5, Il1b, Or10v1, Skic3, Tcf12, Cand2, Wiz, Jup, Clca2, Btg1, C15ORF39, Tfcp2l1, Tceal7, Gpr19, Hat1, Pcdha6, Pcdha11, Gpr149, Syvn1, Ankrd42, Acvr2b, Nup107, Pigl,
Ahrr, Kcnh5, Tjp1, Kdm6a, Dact1, Cacng4, Art1, Tab1, Ablim3, Zbtb7c, Gdpd5, Sema6a, Adamts5, Sntg2, Clcn1, Snai3, Dicer1, Ms4a13, Lama3, Ctbp2, Apc, Dcx, Lrfn3, Trat1, Gngt2,
Kdelr2, Sh3bp4, Scgn, Camsap3, Ano6, Cdkn1b, Kank3, Cdk4, Gpr141, Pacsin2, Arid1a, Batf2, Xrcc3, Vipr2, Ptbp1, Cnn3, Slc12a9, Wdhd1, Itga6, Cd300a, Zswim6, Eya3, Ccna2, Phf6, Sfmbt1,
Chrna10, Fastkd2, Tm7sf3, Heyl, Zbtb12, Tmem131l, Chsy1, Cbll1, Cpa6, Pbx3, Fgf4, Rad17, Entpd8, Capn6, Bbs1, Selp, Sertad4, Hoxa10, Tgm6, Dll1, Ube2e3, Nup205, Pcdh18, Wdfy1, VN1R4,
Cask, Cdhr1, Panx1, ZNF267, Efna4, Lgr6, Mapkbp1, Tafa3, Radil, Pdlim5, Papln, Mcph1, Pitpnm3, Naa25, Bpifb6, Il20rb, Jph2, Pi16, Agbl2, ERVFRD-1, Trem2, Shkbp1, Macrod2, Ankrd23, Cacng5,
Bard1, Gabrr2, Alox15, Plekha1, Cemip2, Rab8a, Abcd3, Capn10, Cyp20a1, Nphp1, S1pr3, Myo1g, Rgr, Npffr2, Ctbs, Pou3f4, Syt10, C11ORF84, CXORF23, Mcub, Ntn3, Cimap1c, Rfx1, Klk9, Adamts19,
Nup214

Down-regulated or lower (300):
Nr3c1, Rpp40, Nefh, Crat, Gpr108, Wnt1, Polr2m, Htr2c, Atl3, Hunk, Dync1li1, Loxl3, Trib2, Endod1, C21ORF59, Ephb2, Acsm3, Akr7a5, Pnoc, Sirt3, Slc35h1, Zfp263, Ywhah, Stmn3, Alas1,
Zfp521, Pkm, Hgsnat, Apip, Fcgr2b, Sdsl, Eef2, Acsl1, Dbnl, Vps28, Creb3l1, KIAA1244, Cav1, Ripply3, Lrrc52, Znrf4, Folr2, Magee1, Mttp, Rab3il1, Ccdc85b, Ldlr, F2r, Entrep1, Adamts3,
Slc39a14, Gpr137, Dctn2, Plin5, Pcbd2, Arl6ip4, Trim28, Cct8, Elmod1, Krt16, Hspb8, Dpep1, Fgl1, Nap1l2, Tsc22d4, Mapk10, Eif4a3, Uchl5, Med29, Slc29a1, Anapc4, Gas6, Adamts2, Bcl2l2, Ntrk1,
Slc25a11, Rps21, Cacna2d3, Rnh1, Pdcl3, Trim27, Mblac2, Acot13, Fam149a, Mus81, Lmo7, Mrpl35, Ywhaz, Iqsec1, Arhgap17, Cox7a2l, Rabac1, Arr3, Cpeb2, Pvalb, Hoxc9, Calb1, Gnas, Syngr3, Exosc4,
Atg4b, Adgrl2, Hax1, Osbpl6, Rnase12, Hoxd9, Rps24, Ctsb, Il4i1, Bex3, Il33, Abhd15, Rpl26, Tm2d3, Commd5, Entpd5, Entpd6, Enpp5, Myc, Septin10, Sfn, Cyp26b1, Lamb2, Reep5, Irf9,
Rnf115, E2f6, Ankrd24, Pafah1b1, Mmaa, Nfkbie, Zfyve19, Grin3a, Tbc1d7, Ciao1, Ptchd3, Creb3l3, Ak8, Btd, Pgm2l1, Gng3, Tymp, Nt5m, Hspd1, Pou2af1, Klf7, Mcrip2, KIAA0391, Mrps35, Trim3,
Rela, Ankrd33, Cmtm4, Ndn, Aldh18a1, Ears2, Or6n1, Coq7, Nup43, Il1r2, Ets1, Agrn, Gas1, Aspg, Ccdc136, Syt2, Sdcbp, Hapln4, Smarca2, Slc34a3, Prdx5, Kdm4d, Lmbr1l, Gtf3c2, Klc2,
Atp5if1, Adam23, Ccne2, Syt3, Nit2, Morc1, Col15a1, Dnaja2, Lynx1, Prdm9, Plaat3, Tnfrsf12a, Cgrrf1, Pir, Ifit1bl2, Sntn, Eml6, Gast, Omg, Slc35b2, Stmn4, Slc25a35, Entpd1, Emcn, Uchl1,
Mlana, Hdac8, Entpd3, Aire, Armc9, Cd83, Chlsn, Sdk1, Aldh1l1, Cdkal1, Dnajb12, Impg1, Serping1, Slbp, Hmx3, Ogfod1, Abhd14b, Shmt1, Padi6, Glra2, Sft2d2, Slc24a2, Washc1, Clic6, Slc27a2,
Rpl24, Prr5, Brd8, Resp18, Atp5mc3, Parvg, Taf13, Kcnab1, Cd1d1, Ccdc137, Pllp, Glo1, Arl6ip5, Pnpo, Shisa2, Ints9, Fbln1, Rab27b, Mdfi, Dgkq, Tmed4, Wnt2b, Magel2, Chrna4, Mul1,
Tbcb, Or4m1, Sst, KIAA0020, Syt13, Adpgk, Ifnar1, Myo1c, Atp5po, Lypd6b, Ghitm, Nectin2, Ankmy2, Or11h6, Agrp, Acer3, Smpdl3b, Ndufa6, Ppa1, Mfsd6, Nlrp5, Emb, E2f1, Crlf2, Tapt1,
Eng, Lamtor2, Phospho2, Ranbp6, B4galt3, Vdac3, Cabp7, Ywhaq, Gnpat, ACSM2A, ZNF665, C12ORF10, Zscan22, Pstpip2, F3, Nexn, Fzr1, Ddit4l, Hspb7, Smpd4, Tppp3, Agxt2, Cnr1, Scnn1g, Mki67
